# L-glutamate transmembrane transporter activity

Organism: Mus musculus
Source: Gene Ontology annotations
Aspect: molecular function
Evidence codes: IBA biological aspect of ancestor; IDA direct assay; IEA electronic annotation; IMP mutant phenotype; ISO sequence orthology; ISS sequence or structural similarity

Enables the transfer of L-glutamate from one side of a membrane to the other. L-glutamate is the anion of 2-aminopentanedioic acid.

Genes annotated directly (11):
- Slc17a7 (solute carrier family 17 (sodium-dependent inorganic phosphate cotransporter), member 7): enables, IBA; ISO
- Slc1a7 (solute carrier family 1 (glutamate transporter), member 7): enables, IDA PMID:24307171; IBA; IEA
- Slc25a22 (solute carrier family 25 (mitochondrial carrier, glutamate), member 22): enables, ISS; IBA; ISO; IEA
- Slc1a2 (solute carrier family 1 (glial high affinity glutamate transporter), member 2): enables, IMP PMID:15009636; IDA PMID:24307171; IBA; IEA; 1 more
- Slc38a6 (solute carrier family 38, member 6): enables, IDA PMID:33503881
- Slc1a6 (solute carrier family 1 (high affinity aspartate/glutamate transporter), member 6): enables, IMP (occurs in Purkinje cell; occurs in cerebellum) PMID:14715943; IMP PMID:14715943; ISS; IBA; 2 more
- Grik1 (glutamate receptor, ionotropic, kainate 1): enables, IMP PMID:14715943
- Slc25a13 (solute carrier family 25 (mitochondrial carrier, adenine nucleotide translocator), member 13): enables, IMP PMID:14701727; IBA; IEA
- Slc1a1 (solute carrier family 1 (neuronal/epithelial high affinity glutamate transporter, system Xag), member 1): enables, IDA PMID:11030592; IMP PMID:14715943; IDA PMID:15009636; IDA (occurs in plasma membrane) PMID:15471567; 4 more
- Slc25a12 (solute carrier family 25 (mitochondrial carrier, Aralar), member 12): enables, IBA; IEA
- Slc1a3 (solute carrier family 1 (glial high affinity glutamate transporter), member 3): enables, IMP PMID:15305132; IBA; ISO; IEA

Genes annotated directly: enables, IBA (5):
Slc17a6 Slc17a8 Slc1a4 Slc1a5 Slc25a18

Further genes annotated to more specific terms (1):
Slc7a11

Identifier: GO:0005313
Parent terms: is a dicarboxylic acid transmembrane transporter activity; is a acidic amino acid transmembrane transporter activity; is a L-amino acid transmembrane transporter activity
Child terms with annotated genes: high-affinity L-glutamate transmembrane transporter activity (4); cystine:glutamate antiporter activity (1); L-glutamate:proton antiporter activity (2); L-glutamate uniporter activity (3)
